Sirolimus
Homo sapiens, Harmonizome dataset DrugBank Drug Targets

Link: http://www.drugbank.ca/drugs/DB00877
Set type: drug
Association: protein-drug associations by manual literature curation
Measurement: association by literature curation

Genes (7):
CYP3A5 FGF2 SLC47A1 SLCO1B1 MTOR FKBP1A CYP3A7
